# TG(20:2n6/18:1(11Z)/20:4(8Z,11Z,14Z,17Z))

Organism: Homo sapiens
Source: Harmonizome dataset HMDB Metabolites of Enzymes
Set type: metabolite
Association: protein-metabolite associations by manual literature curation
Measurement: association by literature curation

Genes (34):
- APOC3 (apolipoprotein C3)
- DGAT2 (diacylglycerol O-acyltransferase 2)
- MTTP (microsomal triglyceride transfer protein)
- LPL (lipoprotein lipase)
- PNPLA3 (patatin like domain 3, 1-acylglycerol-3-phosphate O-acyltransferase)
- PNLIPRP1 (pancreatic lipase related protein 1)
- PNLIP (pancreatic lipase)
- CES1 (carboxylesterase 1)
- APOA1 (apolipoprotein A1)
- APOA5 (apolipoprotein A5)
- PNLIPRP2 (pancreatic lipase related protein 2 (gene/pseudogene))
- MGLL (monoglyceride lipase)
- LIPA (lipase A, lysosomal acid type)
- APOB (apolipoprotein B)
- SLC27A1 (solute carrier family 27 member 1)
- CPT2 (carnitine palmitoyltransferase 2)
- APOA4 (apolipoprotein A4)
- DGAT1 (diacylglycerol O-acyltransferase 1)
- CPT1A (carnitine palmitoyltransferase 1A)
- MOGAT3 (monoacylglycerol O-acyltransferase 3)
- LIPF (lipase F, gastric type)
- CD36 (CD36 molecule (CD36 blood group))
- MOGAT2 (monoacylglycerol O-acyltransferase 2)
- LIPG (lipase G, endothelial type)
- APOE (apolipoprotein E)
- P4HB (prolyl 4-hydroxylase subunit beta)
- CPT1B (carnitine palmitoyltransferase 1B)
- PLB1 (phospholipase B1)
- CEL (carboxyl ester lipase)
- PNPLA4 (patatin like domain 4, phospholipase and triacylglycerol lipase)
- LIPC (lipase C, hepatic type)
- CETP (cholesteryl ester transfer protein)
- LIPE (lipase E, hormone sensitive type)
- MOGAT1 (monoacylglycerol O-acyltransferase 1)

Link: http://www.hmdb.ca/metabolites/HMDB53389
